# sodium channel activity

Organism: Bos taurus
Source: Gene Ontology annotations
Aspect: molecular function
Evidence codes: IBA biological aspect of ancestor; IEA electronic annotation; ISS sequence or structural similarity

Enables the energy-independent facilitated diffusion of a sodium ion through a transmembrane aqueous pore or channel.

Genes annotated directly (5):
- KCNK1 (potassium two pore domain channel subfamily K member 1): enables, ISS
- PKD2L1 (polycystin 2 like 1, transient receptor potential cation channel): enables, IBA
- SCN7A (sodium voltage-gated channel alpha subunit 7): enables, IBA; IEA
- SCNN1A (sodium channel epithelial 1 subunit alpha): contributes to, ISS; IEA | enables, IEA
- SCNN1B (sodium channel epithelial 1 subunit beta): contributes to, IEA | enables, IEA

Genes annotated directly: enables, IEA (13):
ASIC1, ASIC2, ASIC3, ASIC4, ASIC5, KCNK3, KCNK9, MCOLN1, PKD2, SCNN1D, SCNN1G, SLC4A11, TRPM5

Further genes annotated to more specific terms (23):
SCN1A, GRIN1, TPCN1, SCN5A, SCN8A, SCN2B, SCN4B, SCN9A, HCN3, SCN2A, SCN11A, TPCN2, GRIK4, HCN2, GRIK5, GRIK3, TMEM43, SCN3B, SCN10A, HCN4, HCN1, SCN4A, NALCN

Identifier: GO:0005272
Parent terms: is a monoatomic cation channel activity; is a sodium ion transmembrane transporter activity
Child terms with annotated genes: voltage-gated sodium channel activity (20); ligand-gated sodium channel activity (15); bile acid-gated sodium channel activity (1)
